Gene-disease associations from all sources, text mining included, DisGeNET
Organism: Homo sapiens
Each line gives the genes, then the name.

DICER1, ESR1, PGR -> Benign cystic nephroma
MLH1, MSH2 -> Benign digestive system neoplasms
SUZ12, JAZF1 -> Benign endometrial stromal neoplasm
ELF5 -> Benign epithelial tumor of ovary
DRD5, TOR1A, SYNGAP1 -> Benign essential blepharospasm
CPA6 -> Benign familial mesial temporal lobe epilepsy
MLH1, MSH2 -> Benign genitourinary tract neoplasm
COL4A3, COL4A4 -> Benign hematuria
CXCR3 -> Benign lymphocytic infiltration of Jessner
MIF -> Benign lymphoepithelial lesion of lacrimal gland
MEST, KCNQ1OT1, CDC73 -> Benign mixed epithelial and stromal tumor of kidney
BDNF, TP53, ERVW-4 -> Benign multiple sclerosis
MEN1, PLAGL1, ZACN -> Benign neoplasm of adrenal gland
CEACAM5 -> Benign neoplasm of colon
TP53, PDE5A, L3MBTL1, CEMIP -> Benign neoplasm of large intestine
DDX3X -> Benign neoplasm of meninges
NOTCH1, TLR4, SENP7, GRIN3A -> Benign neoplasm of oral cavity
PRL, SST -> Benign neoplasm of pituitary gland
CKS1B, CKS2, CKS1BP7 -> Benign neoplasm of prostate
STK11 -> Benign neoplasm of testis
IGF1, MIR200C -> Benign neoplasm of uterus
CRYGD, POMC -> Benign neuroendocrine tumor
CACNA1A -> Benign paroxysmal torticollis of infancy
NPY, TP53, MED23 -> Benign pheochromocytoma
KLK3, FGF7, PRL, SRD5A2 -> Benign prostatic hypertrophy
KIT, PTEN -> Benign teratoma of ovary
TACSTD2, MMP2 -> Benign thyroid nodule
MDM2 -> Benign tumor of salivary gland
EWSR1 -> Benign vascular neoplasm
FGFR2 -> Bent bone dysplasia
LIFR -> Bent bone dysplasia group
BAIAP3, UNC13B -> Benzodiazepine abuse
GP1BB, SEPTIN5 -> Bernard-Soulier Syndrome, Type B
GP9 -> Bernard-Soulier Syndrome, Type C
NCF1 -> Berry Aneurysm
RAB9A -> Besnoitiasis
HBB -> Beta Thalassemia, Dominant Inclusion Body Type
CCSER1 -> Beta globulin measurement
IL6 -> Beta haemolytic streptococcal infection
HBB, HBA2, HFE, PMCH, RN7SL263P -> Beta thalassemia minor
